Disease: immunodeficiency 118
Species: Rattus norvegicus
Database: Rat Genome Database disease ontology annotations
Description: A primary immunodeficiency disease that is characterized by increased susceptibility to the development of disseminated mycobacterial infections in infancy, notably after BCG vaccination and that has material basis in hemizygous mutation in the MCTS1 gene on chromosome Xq24.
Identifier: DOID:0061084
Synonyms: IMD118; Immunodeficiency 118, mycobacteriosis; Immunodeficiency 118, mycobacteriosis, X-linked recessive
Parent terms: is a X-linked recessive disease; is a primary immunodeficiency disease
Evidence codes: ISO sequence orthology

Genes annotated directly (1):
- Mcts1 (MCTS1, re-initiation and release factor): ISO from ClinVar; ISO from OMIM
